Organism: Mus musculus
Source: miEAA, miRTarBase mature

microRNAs (4):
- mmu-miR-466f-3p
- mmu-miR-467f
- mmu-miR-669f-3p
- mmu-miR-124-3p

microRNA set: Gpr85
